# cell death sexually dimorphic increased

Organism: Caenorhabditis elegans
Source: WormBase phenotype annotations

Animals exhibit in increase in the rate or extent of programmed cell death as it pertains to a sex-specific feature, compared to control populations.

Genes whose perturbation gives this phenotype (8):
- C33D12.12 (ncRNA): (allele) WB:WBVar00242729
- sel-10 (F-box/WD repeat-containing protein sel-10): (allele) WBPaper00001105; (allele) WBPaper00001133
- ceh-30 (Homeobox protein ceh-30): (allele) WBPaper00031298; (allele) WB:WBVar00242729
- C33D12.11 (ncRNA): (allele) WBPaper00031298
- tra-2 (Sex-determining transformer protein 2): (allele) WBPaper00001133
- ced-9 (Apoptosis regulator ced-9): (allele) WBPaper00001105
- egl-1 (Programmed cell death activator egl-1): (allele) WBPaper00001133
- her-1 (Protein her-1): (allele) WBPaper00001133

Identifier: WBPhenotype:0001220
Parent terms: is a cell death sexually dimorphic variant
